# quinacrine TTD 00010448

Organism: Homo sapiens
Source: Enrichr library DSigDB
Set type: genes related to a drug: targets, kinase assay hits, perturbation signatures and literature links
Resource: http://tanlab.ucdenver.edu/DSigDB/DSigDBv1.0/

Genes (23):
ABCB1, AHR, ATAD5, CBFB, DRD1, EHMT2, ESR1, FEN1, MTOR, NFKB2, NPSR1, NR1H4, PLA2G1B, POLB, POLI, POLK, RGS4, RUNX1, STK33, TDP1, TP53, USP1, VDR
